slow muscle cell migration (GO:1904969)
Danio rerio, FishEnrichr library GO Biological Process GeneRIF

Set type: genes linked to the term through PubMed papers that mention both

Genes (9):
akap12b, cxcl12a, cap1, fgf8a, lbx2, cdh2, prdm1a, alcama, alcamb
